GO term: cysteine desulfurase activity
Species: Sus scrofa
Database: Gene Ontology annotations
Description: Catalysis of the reaction: L-cysteine + [enzyme]-cysteine = L-alanine + [enzyme]-S-sulfanylcysteine.
Identifier: GO:0031071
Parent terms: is a sulfurtransferase activity
Aspect: molecular function
Evidence codes: IEA electronic annotation

Genes annotated directly (1):
- NFS1 (NFS1 cysteine desulfurase): enables, IEA
